WAY-350217
Homo sapiens, Probes & Drugs

Targets (8):
- FBXO3 (F-box protein 3): biochemical pActivity 4.75
- USP2 (ubiquitin specific peptidase 2): biochemical pActivity 5.3
- LMNA (lamin A/C): biochemical pActivity 5.4
- POLB (DNA polymerase beta): biochemical pActivity 4.65
- AMPC: biochemical pActivity 6.0
- FTL (ferritin light chain): biochemical pActivity 4.25
- FFP: biochemical pActivity 4.25
- ALDH1A1 (aldehyde dehydrogenase 1 family member A1): biochemical pActivity 4.65
